Organism: Danio rerio
Source: ZFIN single-gene phenotypes, by affected structure or process
Aspect: biological process

Genes whose perturbation gives this phenotype (11):
- fech (ferrochelatase): (disrupted) fech<m248/m248> (AB) ZDB-PUB-000927-2
- iba57 (iron-sulfur cluster assembly factor IBA57): (disrupted) WT + MO1-iba57 ZDB-PUB-090807-19
- gata1a (GATA binding protein 1a): (arrested) gata1a<m651/m651> (AB) ZDB-PUB-970210-26
- tmem14ca (transmembrane protein 14Ca): (disrupted) WT + MO1-tmem14ca ZDB-PUB-090807-19
- slc25a39 (solute carrier family 25 member 39): (disrupted) WT + MO1-slc25a39 ZDB-PUB-090807-19
- isca1 (iron-sulfur cluster assembly 1): (disrupted) WT + MO1-isca1 ZDB-PUB-090807-19
- akap10 (A-kinase anchoring protein 10): (disrupted) AB + MO3-akap10 ZDB-PUB-170531-15; (disrupted) AB + MO1-akap10 ZDB-PUB-170531-15
- slc22a5 (solute carrier family 22 member 5): (disrupted) WT + MO1-slc22a5 ZDB-PUB-090807-19
- tert (telomerase reverse transcriptase): (disrupted) WT + MO1-tert ZDB-PUB-081022-9
- abcb10 (ATP binding cassette subfamily B member 10): (disrupted) cz3325Tg + MO2-abcb10 ZDB-PUB-170817-13; (disrupted) cz3325Tg + MO1-abcb10 ZDB-PUB-170817-13
- clb: (disrupted) clb<m525/m525> (AB) ZDB-PUB-970210-26

Phenotype: heme biosynthetic process
The chemical reactions and pathways resulting in the formation of heme, any compound of iron complexed in a porphyrin (tetrapyrrole) ring, from less complex precursors.
Identifier: GO:0006783
Synonyms: haem biosynthesis; haem biosynthetic process; heme anabolism; heme biosynthesis; heme formation; heme synthesis
Parent terms: is a porphyrin-containing compound biosynthetic process; is a heme metabolic process; is a pigment biosynthetic process
